Smooth Muscle Contraction
Homo sapiens, miEAA, miRPathDB Reactome mature

microRNAs (9):
hsa-miR-1-3p, hsa-miR-1268a, hsa-miR-1268b, hsa-miR-133a-3p, hsa-miR-145-3p, hsa-miR-3691-5p, hsa-miR-4662a-3p, hsa-miR-4744, hsa-miR-625-3p
